Organism: Homo sapiens
Source: Enrichr library Rummagene transcription factors
Set type: gene sets mined from supplementary tables of open-access papers
Resource: https://rummagene.com/

Genes (10):
- AGTR1 (angiotensin II receptor type 1)
- BIRC3 (baculoviral IAP repeat containing 3)
- CACNA1F (calcium voltage-gated channel subunit alpha1 F)
- CHP2 (calcineurin like EF-hand protein 2)
- HTR5A (5-hydroxytryptamine receptor 5A)
- KRAS (KRas proto-oncogene, GTPase)
- MAP2K2 (mitogen-activated protein kinase kinase 2)
- NPR2 (natriuretic peptide receptor 2)
- PLA2G5 (phospholipase A2 group V)
- SLC9A1 (solute carrier family 9 member A1)

Gene list: PMC3102637-1471-2105-12-99-S2.XLSX-11 Sigpathways In AA P 0 001-Unnamed 62 TEAD1
Study: PMC3102637
